GO term: maintenance of gastrointestinal epithelium
Species: Rattus norvegicus
Database: Gene Ontology annotations
Description: Protection of epithelial surfaces of the gastrointestinal tract from proteolytic and caustic digestive agents.
Identifier: GO:0030277
Parent terms: is a epithelial structure maintenance; is a digestive system process
Child terms with annotated genes: intestinal epithelial structure maintenance (7)
Aspect: biological process
Evidence codes: IBA biological aspect of ancestor; IEA electronic annotation; IEP expression pattern; ISO sequence orthology; ISS sequence or structural similarity

Genes annotated directly (6):
- Muc2 (mucin 2, oligomeric mucus/gel-forming): involved in, ISS; ISO
- Muc4 (mucin 4, cell surface associated): involved in, IBA; ISO
- Tff1 (trefoil factor 1): involved in, IEP PMID:8836141; IBA
- Tff3 (trefoil factor 3): involved in, IBA
- Vsig1 (V-set and immunoglobulin domain containing 1): acts upstream of or within, ISO | involved in, IEA; IBA
- Tff2 (trefoil factor 2): involved in, IBA

Genes annotated directly: involved in, IEA; ISO (4):
Rbp4, Strap, Nod2, Tlr9

Genes annotated directly: involved in, ISO (4):
Htr4, Cracd, Pbld1, Muc13

Further genes annotated to more specific terms (7):
Hspb1, Il10ra, Il17a, Inava, Sox9, Tlr4, Zfp830
